Organism: Homo sapiens
Source: Human Phenotype Ontology gene annotations

Genes with this phenotype in their diseases (1):
- CHSY1 (chondroitin sulfate synthase 1): Temtamy preaxial brachydactyly syndrome (ORPHA:363417, frequent)

Phenotype: Complete duplication of the middle phalanx of the 3rd finger
Complete duplication of the middle phalanx of middle finger.
Identifier: HP:0009966
Synonyms: Complete duplication of the middle bone of the middle finger
Parent terms: is a Complete duplication of the phalanges of the 3rd finger; is a Duplication of the middle phalanx of the 3rd finger; is a Complete duplication of the middle phalanges of the hand
